Organism: Homo sapiens
Source: miEAA, NPInter mature

microRNAs (2):
- hsa-miR-346
- hsa-miR-615-3p

microRNA set: CCHCR1
